# cellular response to amino acid stimulus (GO:0071230)

Organism: Caenorhabditis elegans
Source: WormEnrichr library GO Biological Process AutoRIF
Set type: genes linked to the term through PubMed papers that mention both

Genes (11):
- avr-15 (Ig-like domain-containing protein;Neurotransmitter-gated ion-channel transmembrane domain-containing protein)
- egl-19 (Voltage-dependent L-type calcium channel subunit alpha)
- F46C5.9 (WD_REPEATS_REGION domain-containing protein)
- gbb-1 (G-protein coupled receptors family 3 profile domain-containing protein;Gamma-aminobutyric acid type B receptor subunit 1)
- gbb-2 (Gamma-aminobutyric acid type B receptor subunit 2)
- ocr-2 (Ion transport domain-containing protein)
- pph-4.1 (Serine/threonine-protein phosphatase 4 catalytic subunit 1)
- snf-11 (Transporter)
- tax-6 (Serine/threonine-protein phosphatase 2B catalytic subunit)
- unc-36 (Voltage-dependent calcium channel unc-36)
- unc-7 (Innexin;Innexin unc-7)
